Organism: Homo sapiens
Source: miEAA, miRBase Seed family mature

microRNAs (3):
hsa-miR-4426 hsa-miR-4647 hsa-miR-4662b

microRNA set: AAGAUGG
